microRNA set: peptide-O-fucosyltransferase activity
Species: Homo sapiens
Database: miEAA, miRPathDB GO Molecular function mature

microRNAs (1):
- hsa-miR-3664-3p
